# regulation of protein glycosylation

Organism: Homo sapiens
Source: miEAA, miRPathDB GO Biological process mature

microRNAs (1):
- hsa-miR-146b-5p
